cytochrome complex
Sus scrofa, Gene Ontology annotations

A protein complex in which at least one of the proteins is a cytochrome, i.e. a heme-containing protein involved in catalysis of redox reactions.

Identifier: GO:0070069
Parent terms: is a catalytic complex
Child terms with annotated genes: respiratory chain complex III (11); respiratory chain complex IV (27)
Aspect: cellular component
Evidence codes: IEA electronic annotation

Genes annotated directly (2):
- COX15 (cytochrome c oxidase assembly homolog COX15): is active in, IEA
- COX10 (cytochrome c oxidase assembly factor heme A:farnesyltransferase COX10): part of, IEA

Further genes annotated to more specific terms (38):
UQCRB, UQCR11, COX1, COX6A2, COX6B1, A0A287AX33, UQCRC2, COX8C, UQCR10, A0A8W4F9M6, COX5B, A0A8W4FKW4, LOC100519366, COX6B2, A0A8W4FJH2, COX7C, COX4I2, COX7B2, UQCRH, COX8A, COX4I1, COX5A, I3L7G3, UQCRFS1, COX7A1,
COX8B, CYTB, COX7B, CYC1, COX7A2L, A0A8W4FAU4, COX6C, A0A287BND8, COX6A1, COX3, COXFA4, COX2, UQCRQ
